# oocyte fate determination (GO:0030716)

Organism: Drosophila melanogaster
Source: FlyEnrichr library GO Biological Process 2018
Set type: genes annotated to a Gene Ontology biological process

Genes (11):
- hdm (hold'em)
- Lis-1 (Lissencephaly-1)
- mei-41 (meiotic 41)
- mei-9 (meiotic 9)
- mio (missing oocyte)
- mus312 (mutagen-sensitive 312)
- okr (okra)
- shot (short stop)
- spn-A (spindle A)
- spn-B (spindle B)
- spn-D (spindle D)
